Structure: Dapppa
Species: Caenorhabditis elegans
Database: WormBase anatomy annotations
Description: Embryonic cell of pedigree Dapppa.
Identifier: WBbt:0006274
Parent terms: is a body wall muscle cell from D lineage; is a embryonic cell; is a DML muscle

Genes expressed here (3):
- fkh-2 (Forkhead box protein fkh-2): WBPaper00004461
- hlh-1 (Myoblast determination protein 1 homolog): WBPaper00002044
- pha-1 (F-box domain-containing protein;FTH domain-containing protein): WBPaper00002047
